Organism: Mus musculus (genes given as human orthologs)
Source: Harmonizome dataset MPO Gene-Phenotype Associations
Set type: phenotype
Association: gene-phenotype associations from phenotyping studies of knockout mice
Measurement: association by various assays depending on phenotype

Genes (13):
ACHE CHRNB2 CISD2 DRD2 EGLN1 EYA3 HIF1AN HOPX KL NIPAL3 NOS1 PHOX2A PITX3

Gene set: abnormal tidal volume
anomaly in the volume of air inspired or expired during each normal respiratory cycle (Mammalian Phenotype Ontology, MP_0002313)
Link: http://www.informatics.jax.org/searches/Phat.cgi?id=MP:0002313
